Organism: Homo sapiens
Source: ChEA3 tissue library, adipose
Content: genes co-expressed with the factor in samples of this tissue

Co-expressed genes (300):
EGFR, PDS5B, SANBR, ZNF721, ZNF704, SPIDR, NR3C2, DIAPH2, ARHGAP21, SEMA6A, ZNF507, STARD9, NR2C2, CDON, RNF144A, PCM1, CELF2, DOCK1, CEP68, PHF3, RUNX1T1, PLEKHA5, MRTFB, CSPG4P12, CEP95,
NFX1, CRLF3, ZNF585A, BLTP1, SMARCA2, BAZ2B, CNTRL, SOX5, LYST, KIAA1671, ELK4, SOS2, MED28, CCDC66, ABCA9, LRIG2, WNK1, MAML2, MCC, KDM7A, NCOA1, ARID4A, PCDH19, RBMS2, RAD51D,
KDM3A, ENOSF1, AFF1, PER3, TASOR, SH3D19, DST, XRN1, ABCA8, IL17RD, TLR4, CAPS2, BCL2, MYSM1, CEP112, RUFY2, GOLGB1, RABGAP1L, PELI2, ATF7IP, WDFY2, ITSN2, RAB11FIP1P1, POGZ, KMT2C,
UTRN, ANKRD36B, CENPC, NTRK2, GAB1, MYCBP2, HMCN1, TCF4, ZNF493, CFAP69, BMPR2, EFHC1, CFLAR, MDM4, FRYL, DDHD1, TSHZ2, TJP1, LTO1, ALG13, KCNC4, KANSL1L, NSD3, AC024560.3, NFIB,
DNM3, SASH1, KDM3B, THSD7A, HPS4, POU2F1, CREBRF, ICE2, ALPK1, SIN3A, MED13L, RIF1, GARNL3, BPTF, ITSN1, B4GALNT2, ZNF292, PPP1R12B, DAAM1, ATG2B, RFX3, KIF13A, CRYBG3, ZBTB10, SLF2,
RBSN, CRTC3, MTSS1, RP11-226E21.4, ZNF280D, GON4L, UBR5, CHD6, KMT2A, CDC42BPA, ELF2, NHSL2, EBF1, SECISBP2, ARHGEF12, ABCA10, FRMD4B, MOB3B, UBN2, TACC1, FAXDC2, SMG1, AKAP9, RNF213, AHI1,
PCF11, ZNF662, DGKH, IL16, KAT6A, BICRAL, ZFC3H1, LPP, USP34, CLASP2, DOCK9, DOCK4, KLHL3, PARP11, RSF1, PLEKHM1P1, THSD7B, CACHD1, PREX2, KANSL1, SLK, FIGN, ABCA6, TMC2, CEP126,
CHD7, THRB, DMTF1, LARP4B, CBFA2T2, CEP162, MAP7D3, VPS13C, EPS15, ZNF7, STK3, GCSAML, TNRC6C, ZNF621, MLLT10, ARNT, INO80D, DMD, HIVEP1, NIPBL, SCAPER, WAC, FILIP1L, PRDM2, RTTN,
ZNF471, PARD3B, KALRN, PLXDC2, DNAAF9, SNX29, ZCCHC14, APBB2, NPIPB4, PTGR3, MAGI2, TNRC6A, KIF16B, SCAF4, TRIM33, ATP9A, RBMS3, NHSL1, PLCB1, TPR, MPV17L, FGF13, RAD50, PLXNA4, ARHGAP28,
ALMS1, RP11-274B21.1, FAM13A, AKAP11, DYNC2I1, SYNE2, EBF3, N4BP2L2, FYCO1, EPB41L2, PM20D2, DISC1, NF1, DCLK1, SMAD2, ASH1L, TRDMT1, SSBP2, EEF2K, TMOD2, PTPRM, ZSCAN30, NRIP1, RNF180, TUT4,
PER2, MARF1, RALGAPA2, NFIA, MAGI1, PHLPP1, BRD10, WDR27, ZNF767P, NFAT5, CWF19L2, DYNC2H1, PTK2, SBF2, EEA1, ZNF780A, PPP1R9A, SP1, USP9X, ARID1B, BOD1L1, PHLDB2, PLXDC1, MACF1, SHPRH,
AGO3, USP31, CCDC144BP, HLF, ABLIM1, PTPRB, JMJD1C, SHROOM4, MKLN1, ZFPM2, HECTD4, STXBP3, EXOC6B, CAPN7, CCDC30, AR, ADCYAP1R1, ERG, NUP214, GAS7, EP300, CDS2, NCOA6, SNX1, FER

Transcription factor: ZNF521 (zinc finger protein 521)
